Organism: Homo sapiens
Source: Harmonizome dataset TISSUES Text-mining Tissue Protein Expression Evidence Scores
Set type: tissue
Association: protein-tissue associations from automated text-mining of biomedical literature
Measurement: association by text-mining

Genes (1647):
FOS, DCX, NES, TH, DRD2, GFAP, OPRM1, PDYN, NTS, TTR, PENK, DRD3, HTR2C, RBFOX3, CNR1, BDNF, CCK, NPY, DAD1, FOSB, GRIA1, OLIG2, CRH, TAC1, CREB1,
NPS, HTR1A, POMC, GRM5, CHAT, RICTOR, CALB2, AQP4, GRM2, CARTPT, CALB1, NGF, SYP, FGF2, ASCL1, PPP1R1B, TRH, HCRT, ENO2, CHRNA4, HOMER2, LEP, AQP1, NCAM1, SLC6A4,
GDNF, SST, DLST, ACHE, CCKBR, SLC18A2, PAX6, CCKAR, GRM1, GAD2, GRIN2B, DDC, PSENEN, MAP2, DRD1, HTR3A, PNOC, AVP, RELN, HOMER1, SHH, ADCY2, OXTR, CRHR1, SLC4A10,
GAL, PRL, PVALB, FOXJ1, KL, SLC1A2, ARFGEF2, MBP, LEPR, PCNA, TBR1, GAD1, CNTF, CA4, ALB, SMARCB1, TF, SLC22A8, NPPA, SOX2, SLCO1C1, IGF1, SLC4A5, GABBR1, GHRL,
MAOA, GRIN2A, ADORA2A, GRIA2, SLC6A2, FABP7, NOTCH1, GNRH1, GSX2, PTK7, IL1B, FAAH, DNAH8, DLX1, DES, COMT, NPFF, GLB1, INS, SLC15A2, DIO2, CASP3, DBH, PRLR, OPRK1,
MAOB, OPRL1, CDK5, SLC17A6, ACE, HGFAC, AIF1, TPH1, EFNB3, TAP1, EMX2, FLNA, GPSM1, PTGDS, LRP2, IAPP, TRIM37, CALCA, MARCHF7, SOX1, CORT, MCHR1, OLIG1, NEUROD1, DISC1,
IGF2, HYDIN, BMP4, NEUROG2, NTN1, TP53, H3-7, CXCL12, H3-3B, H3-3A, EGR1, CALM1, SLC1A3, RGS9, FGF1, DBI, CALM2, CALM3, MME, ADCYAP1, SP8, GRP, NF2, GJA1, EMX1,
JUN, AKT1, ASPNAT, FGFR1, EFHC1, NOG, DNTT, EDA, SLCO4A1, MSI1, SPAG6, UCN, PAFAH1B1, PROM1, EIF4G2, CA2, EZR, CFAP52, APP, CA13, SLC17A7, TSPO, TECTA, GPR50, NGFR,
OXT, ABCC1, TACR1, NACC1, EGFR, NKX2-1, RGS4, APOE, GRM7, EIF2AK3, PLAT, MECP2, DRD4, E2F5, PTPRS, NR3C1, RDX, AGRP, DLL1, TNC, NRG1, LYPD6B, HCRTR1, TFRC, SLC16A2,
FOLR1, ABCB1, INSM1, MAP4, TNF, ADORA1, SLC46A1, AFP, MC4R, MAPT, MCM2, CAMK2G, CAMK4, FTL, EPHB3, TJP1, ABHD12B, GRIN2C, ADCY5, HCRTR2, PDGFRA, FTH1, SLCO1B1, SLC7A11, GRIA3,
GPR150, HRH3, MCM7, ARSJ, SGSH, HES5, DLX5, SYN1, FUT4, HDAC2, ECRG4, PORCN, MOG, CNP, NEUROG1, TTLL8, IL6, GLI3, GPR88, NTF3, SCGN, PYY, SLC2A1, GLUL, TNFRSF19,
GDF7, IDH1, CAMSAP1, CFAP47, NMUR2, VGF, SLC4A8, UCN2, STAT3, GLS2, CNOT2, NDUFB11, GLP1R, PACRG, CRHR2, SLC16A7, DHX9, CUX2, NEO1, GCG, ALPP, ALPL, ERBB4, RNASEH2A, GALR1,
DNAAF2, FOLR2, SLC11A2, HES3, ALPG, ESR1, JAG1, RGS17, CDC5L, SLC17A8, HESX1, FN1, SMO, CD4, NLE1, NKX2-2, DIO3, ID2, CDH2, SLC22A3, CLIC6, AASS, CKAP2L, KNG1, VIM,
SOD2, PDPN, DRD5, MSN, REN, OPRD1, ABCC4, ERMARD, SLC23A1, TAAR1, GRM4, STRIP2, ACCS, ATF5, DECR1, PHF1, LRP10, VIP, GRIK1, PSEN1, SLC29A1, ISL1, NPTX2, NPY5R, HSPA4,
UCN3, ZNF503, CA1, HDAC9, OCLN, BCHE, DCC, CD68, CCDC85C, WNT3A, TSC2, CLDN7, ATP7A, LDLR, SLC12A7, CLDN5, EPHA4, CSNK1E, MOBP, RGS8, PIK3IP1, IL1RN, NPPC, RSPH9, OR2L13,
LARS1, ARPC4, GUCY2C, GABRA2, ELAVL3, MNX1, NPR1, VANGL2, VEGFA, LAP3, FLT1, GRM3, IFT88, CLU, MTOR, SMUG1, PTBP1, NOL3, BAX, GHRH, KAT6B, CLDN1, CAMK2A, DVL2, PTPRZ1,
SRGAP1, NRN1, OTX2, SLC30A7, BCS1L, DPYSL3, FGGY, NRCAM, GRIA4, RIMBP2, SUCLG2, LMX1A, TACR3, PSAP, CALCB, SDF4, TPH2, NPFFR1, AGT, BMP7, GLI1, ABCG2, TGFB1, ADM, SLC22A17,
DLX6, SLC6A1, NUMB, DAGLB, CST3, CPE, SLC18A3, PAQR8, SCG2, ENPP2, CELSR1, MAZ, PTER, RND2, RBP1, S100B, SYBU, SCRT2, SERPINA7, SLC16A1, KLF10, TMEM245, FGFR2, PROKR2, MAGI3,
MAPK3, MMP9, FLVCR2, ANXA1, CNTNAP4, IGFBP2, GJB1, MRI1, PTEN, GJB6, ARC, GALR3, ENPEP, AVPR1A, TPP1, NRK, UNC5D, GHSR, PAM, SPEF2, NR3C2, GHR, TIAM2, TICAM2, LRP8,
GNA15, MDK, OTX1, ADGRG1, SSTR1, SLC12A2, CD24, VLDLR, CA12, HLA-B, GNA11, FOXO6, OPHN1, RNF34, NCAN, CYP2C19, NMU, SLC9A1, ARX, FGFR3, ENTPD5, SLC22A6, PYGB, SAXO4, PYGL,
GDF5, CLK4, CAPS, NR2E1, TNXB, TNXA, FAHD1, PYGM, CLDN3, GJD2, MGLL, NOTCH2, NF1, RFX3, IGKV1-17, DCAF17, DARS1, IL1A, CSPG4, HBEGF, ABAT, SPA17, RGS5, DMD, NMS,
EPOR, SSTR2, L1CAM, SOX9, B3GAT1, PARP9, TIPARP, PPP4C, MAGEH1, GSTA4, PTCH1, CIRSR, IRGC, PER2, SRRT, PDE4A, NDEL1, EPHB2, NUMBL, NR4A3, PTGS2, GAP43, NSMCE3, GALR2, THBS4,
UTRN, SHC3, IL1R1, DLL3, FOXG1, SH3RF2, SIM1, SLC22A23, NTF4, KALRN, ABCA2, PLP1, ABCC3, ATP2B3, FGF23, GRID2, GSTA3, PNMT, ICAM1, ANPEP, CLOCK, NEK1, GSTA2, METRN, GALC,
GSTA1, RTN4, DNM2, CELSR3, P2RX7, GABRR1, PDE10A, ADAMTS20, MECOM, MMD, SOX3, KIAA0586, SYT7, SLCO1A2, EFNB2, RASGRF2, FOXP2, CCR5, SAG, SOX11, ID3, DOCK11, RGS16, NEUROD2, RAPH1,
ASPA, SATB2, MSX1, NOTCH2NLA, ZP3, HIF1A, HRH1, TRPV1, FXYD1, ANGPT1, OLIG3, ARSG, SLC29A2, HMOX1, SOX10, NPFFR2, CLDN22, DAGLA, ACTL6A, HTR7, CD81, TTLL6, MGAM, GDF15, PI4KA,
CCL2, ANO10, MSX2, ESR2, QKI, PITX3, CAT, CLDN11, RGS2, PDE5A, GRK3, MLLT3, PPP1R14C, TRPC7, SP6, ERVW-1, CEP120, GSK3B, FGFR4, SLC38A1, SLC12A6, SEMA3C, EDN1, PAQR7, RGS12,
PCDH11X, DYNC2LI1, GPR17, PPY, TLR4, ANK3, CLDN6, ILDR2, MYO9A, TUBA1A, VCAM1, HTN3, ANO6, SLC4A7, TSPOAP1, HDAC5, SPTA1, KCNJ8, VAX1, SLC4A4, DMRTA2, CARS1, CP, ARPP21, PLG,
KCNE2, ID1, SLC16A3, SETD1A, FEZF2, FXYD2, TSPYL2, PLXNB2, FOSL1, MGAT4C, FLT4, UTS2, HINT1, PHF10, PHACTR4, CHRD, CALY, ASPM, ZMYND19, TYRO3, CA14, TNR, ANO8, NDN, NR4A2,
TUBG1, MAGED1, GLS, CCND2, CD34, NTSR1, FRRS1, CRYAB, PLAU, ACTB, BMP2, BMPR2, MMP2, CRLF1, GYPE, ANO4, NUDC, SYN3, CHGA, GRIN3B, PRAF2, SOCS3, PREP, CCNG1, KCNJ10,
CDKN2D, ID4, HSF2, DSCAM, SLC29A4, NECTIN1, SRY, TRPM3, KLK6, COL4A3, PARD3, HDAC3, ACTG1, DST, CDH1, WNT1, P2RX1, PRKAR1A, VWF, MAPK8IP3, NEUROD6, MEA1, MIRLET7D, RO60, REST,
EDNRA, CA3, THUMPD1, STK33, SLC30A2, GRIN1, NR1D1, POU3F2, MAG, POU3F4, NR4A1, GRIN2D, LCN2, CX3CR1, GSX1, ACP3, SLC6A20, SKAP2, SIX3, DLG4, ZIC1, ITGA2, WNT4, EPHA5, PRNP,
NEUROD4, IL1RAP, ABCG4, DAO, RPIA, CADM1, SOX13, SULT4A1, MGMT, LHB, HYAL2, CCDC88A, SLC4A1, EOMES, EFHD1, RGS11, MEGF11, CNST, GMNN, RAX, EPRS1, SNTA1, CLMN, ADAM21, SLC16A4,
SH3BP5, TSHB, NKAP, UBE2D1, SLC13A4, GCK, TARDBP, PLTP, MIF, AQP9, SNPH, APOD, PROK2, ABCA8, AQP8, CD79A, CA11, ALDH7A1, TNPO2, ADAM2, SLC2A2, SFMBT1, SHANK2, QPRT, B2M,
IFNB1, SPZ1, PBX4, CRP, PCM1, ARSA, MYO10, APOH, NRG2, AGAP3, ACR, GUSB, CXCL13, AQP3, GSN, ADA, CELSR2, NDUFA5, CXCL10, APBA3, HSBP1, BACE1, SRMS, VAC14, HP,
AQP5, HPR, IMPACT, TXNDC9, PKD2L1, IRF6, ANXA4, NTSR2, SEMA3A, SLC6A12, NEFH, ADPRH, TSHZ1, PTPRC, KIF14, COL6A1, SPTAN1, HIBADH, SMARCAD1, SEMA3G, SPAG16, NEIL2, SERPINA6, MSRB2, GCH1,
EYA3, STRA6, AKR1C3, CNTN1, CEND1, HPX, CXCL8, MSI2, PNPO, CNTLN, IGFBP1, L2HGDH, PDGFC, PTS, IL2RA, FOXB1, PLXNC1, DDX4, PPM1A, LRRK2, YWHAQ, PCDH11Y, PNMA2, APBB1, SSTR4,
SORL1, BYSL, CSF3, DPYSL5, APCS, IL2, C9orf72, WWOX, MT4, TP53BP2, LGI1, DCXR, ERBB3, USP33, TRHDE, IL10, GJB2, HSF4, KIF20B, CD46, CD19, KIF11, DMRTA1, CUX1, PSEN2,
CADM3, ORC3, TOMM40, NEK7, PICALM, OMD, SHC1, GMIP, FKTN, IDE, HLA-C, HEPACAM, WSB1, ANXA6, GC, MT3, SYT17, PBX3, TNPO3, CXCR3, APOA1, TREM2, AFG2A, TNPO1, NRG3,
LYZ, FABP3, STC1, ENO1, HAS1, PTH, FRS3, FXR2, DYNLT1, BCL11B, KCNK3, KLK1, PNMA1, PIK3C2A, SLC5A3, SPAG9, PHGDH, SPAM1, AANAT, BBS4, TIMP1, DPEP1, NHEJ1, MLC1, GOT2,
CLDN10, CCL3, CCL18, AOPEP, SLC6A11, CHGB, CLEC3B, QDPR, SPOCK1, DGKH, CLDN2, SCNN1B, TPP2, RPS3, AHSG, ABCC5, HTR5A, CCL4, ALDH5A1, CHIT1, TGFB2, GOT1, RND3, GRN, CUL5,
GNRHR2, TMTC1, UBC, PIK3CG, IDUA, RPS27A, CYP46A1, CPLX1, IDO1, ZP1, APOA4, IFNA1, LEFTY1, DKC1, FLCN, CYP11B2, MLF1, MGP, ERCC6L, CSTB, ECE1, CNDP1, PBX2, LILRA3, CTSB,
CPB2, UBB, SCG5, D2HGDH, CHI3L1, IGFBP3, CSF2, DGKI, SRP54, LPA, CCNL2, SRPX2, FZD3, SNCG, AGER, EXTL3, RGS3, NPAS4, DEDD, DAG1, SELENOT, CXCL9, MRGPRD, ECE2, NRXN2,
DNAAF19, PZP, CCL5, UNC5C, SIRT2, SPR, VCP, TSHR, SYT4, KMO, LSR, RGS7, CNOT1, HPGDS, SLC35D3, APLP1, CHRNG, ZP4, TNFSF13B, C2, GJC1, APOLD1, BBS1, C3, SALL3,
DNMT3A, KYAT1, VSNL1, ADSL, YWHAB, NOCT, CNTNAP2, ENTPD2, SPARCL1, FANCB, GYPC, SPP1, ITGA4, F2, DYNLRB1, TSEN34, DHFR, AMPH, LRG1, AFM, PDXP, ARRB2, CHST14, NFASC, POLG,
TSC1, IL4, CCL11, AFF1, CXCL11, CD27, AAMDC, CBL, DRC10, TGM5, CD5, PC, OVGP1, GAMT, CALHM1, CYS1, LTF, GET1, IGHA1, HMGB1, LBR, ADD2, YWHAG, EIF2B4, DCPS,
CKB, HTRA3, IL6R, PGRMC2, MTHFR, PTGER4, TSEN2, KYNU, LTA, IL1R2, IGKV1-5, PCSK1N, CA5BP1, IGFBP6, ZP2, SERPINC1, CCL17, ANKRD26, YWHAE, CRTC3, GCKR, RPN1, RBM45, MX1, TLN2,
ACRV1, TNFRSF1B, GNB1L, PGF, ATP12A, ATP4A, ADAM17, SUMF2, APOA2, ASRGL1, CCDC18, DHCR7, MMP3, FUS, CR1, PAH, IDH3G, CGA, TIMP2, HLA-DRB5, MSH6, ADAM10, KIF27, CLN6, BCR,
WDR35, ARHGAP26, TSPYL1, IDH3A, AADAT, PPP1R1A, TRMT1, SURF1, EIF2B1, PTGES, HOXA6, EPDR1, ILDR1, MIA2, SPAG11A, CA6, SMARCD2, SELE, IDH3B, ULK4, SLC15A1, FBLN1, TLR7, ZFHX4, CCL22,
NPR3, GCDH, KRT18, HEXA, NEFM, CR2, RSPH1, MEIS2, NTN4, MLX, GPX1, CDR2, GPX5, CCR2, CTSD, RBM3, EN2, SLC15A4, GPX4, CRHBP, PIDD1, GPI, SELENOS, LDHA, OR13H1,
C5AR1, TRIM3, SPAG11B, GLDC, SCX, GCSH, KAT8, TREX1, HSPD1, TCF12, NTHL1, CCL4L2, RGMA, FLRT2, GBA1, OPLAH, ATP2B2, ADAM11, CCL4L1, PRR14, SLC6A8, EIF2B5, FREM3, FXYD5, EPS15L1,
IL18, PASK, PDE9A, F3, LDHC, PROS1, S100A6, IL17A, ROBO1, FGF10, PDLIM3, SCN4B, SLC31A1, KCNK12, ALDH1L1, CSNK2B, C3AR1, B3GNT3, GLRX, IFT80, PARK7, GSC2, TRIM5, SEMA3B, ABRA,
IFNA2, CST7, HLA-G, ZNF318, SERPINB1, WDR62, MPO, SPON1, FKBP1A, SPTBN1, AZGP1, PRICKLE2, KCNA3, OPN3, ANO3, SPIN4, SLC28A2, OR10K1, TJP3, DDN, ANOS1, PIGF, LMNB1, RIC8A, SAMHD1,
NCDN, AMBP, PJA1, SELL, PROX1, C4A, CCS, CCR7, CDR1, GZMK, IVL, CLSTN1, HIPK1, FGF12, CDY1, KRT20, PDLIM4, ITGAM, PLD1, METTL14, CD99, ANG, YWHAH, CACNA1A, CCR1,
DDO, ABCG5, TWSG1, TSEN54, PAEP, NEK6, AMBRA1, PTPRB, ATP11A, NRP1, SLC7A3, CCL19, EPO, CNGA3, CARD17P, IGHV4-39, ACSF2, ST8SIA4, HLA-DRB4, DPCD, ADAMTS2, CA7, PCOLCE, LHX6, EVC2,
KCNJ13, CGB7, BOLA3, UTS2B, CHST15, ROBO3, CGB5, TERT, SCG3, ENPP1, OPN5, HHIP, STX11, HMMR, LIF, CD69, TSPY1, PER1, CD38, STAM, MMP1, APOB, MADCAM1, SLC22A10, C9,
ITM2B, NOS2, MAPK4, CDKN1B, MMP7, TBXT, CCR3, LIFR, IGHM, GSTP1, KRT75, DUOX2, SARS1, CD7, ARSI, DUOX1, STK39, ADGRA3, SLC45A1, TIMP4, TUB, CGB3, CLDN9, NPC1, TRO,
CGB8, EFNA2, TKT, FBXO17, HSPG2, TLR2, GRAP, SERPINE1, MS4A4A, CYFIP2, PRAMEF12, CAV1, CUL4B, NEDD8, ZNF24, HLA-A, SNTB2, TJP2, CD163, CDH10, TRIP6, FREM2, PI4KB, NPAS3, SSRP1,
LAMB2, PQBP1, IMPA1, ZNF148, CLEC11A, TNFRSF1A, FASLG, NOTCH3, SLC25A14, SMARCC2, NEIL3, SLC7A5, SEMA6D, CTSS, RAE1, PRB3, ITGB1BP1, SPATA13, LIAS, SDC3, KRT7, GABRB1, DYNC2H1, SH2D5, NDE1,
INPP5A, KLKB1, SCARA5, VAV3, CD248, SMPD1, DMRT3, SSTR5, ABO, EWSR1, LCN1, GNPTG, SLC30A3, CFB, PRF1, GGT1, WNT3, MEFV, AAMP, HEXB, ACKR1, AP1S2, CD200, GJC2, TGIF2,
RBM10, CES4A, TAS1R2, TSGA10, PSPH, GADD45G, FOXD2, TGFB3, RCHY1, ABCC10, CNTN2, SH2D3C, CA10, ESCO2, CLN5, GRIN3A, ZIC4, TYR, CYREN, SELENOK, CCDC3, INPPL1, LTV1, SLC22A20P, DYSF,
RAMP1, ATRN, TXNIP, NDUFB9, TREML2, NPHP3, TAPBP, RAD52, SYN2, SAA1, CLCN2, MPZL1, RARRES2, SEPTIN2, BTD, HVCN1, FMR1, RNASE2, CPAP, SUCNR1, NKX6-2, RPL4, ASIC1, SLC36A3, SOX21,
TSPY3, TSPY10, CYBRD1, FETUB, EDN3, CD80, PROM2, AMY2A, KIF1B, CDC42, SEMA4C, FREM1, POLA1, SLC6A19, ANXA2, SCO2, ICAM5, MBD1, NPY2R, GLTP, SPTBN4, PSMA3, PRG2, TPI1, EPYC,
PHYH, NELFCD, NPTXR, PTP4A2, POLB, FAXDC2, NRDC, RPS19BP1, DNER, RPS19, DBX1, NOTCH4, PDE1A, CCDC27, PGRMC1, ARF6, PLA2G10, UPB1, POTEI, SLC39A4, EPB41, CCN4, VPS4A, HAP1, ADH7,
SNED1, RAF1, PRLH, FGF13, S1PR4, ABCA4, SOX5, CBS, KLK3, IRGM, INMT, PCDH15, HOPX, AFDN, RNASEH2B, TSN, WASL, ACT, IGF1R, BCL2, HMGN1, SRR, STMN2, F5, NPAS2,
KCNH6, UNC13D, PTHLH, SEBOX, IL5, UBXN11, BIN3, IGHG1, POTEF, CCND1, PRDX2, TPRG1L, ADCY8, GPR15, ITPA, SERPINA2, OSMR, RER1, RTN4R, DDX46, ATP2B1, KCNA1, SLCO2A1, TRIM32, CXCL1,
BMP8B, NT5E, MIB1, RDH10, MRPS7, UCHL1, STK36, C1QTNF12, TALDO1, GABRB2, NPAT, RBP2, SVOP, LTBP4, ALDH1B1, UPF2, RRM2, WDFY2, S100P, COLQ, NSF, FYN

Set: brain ventricle
Any of the system of communicating cavities in the brain that are continuous with the central canal of the spinal cord. (BRENDA Tissue and Enzyme Source Ontology, BTO_0001442)
